Organism: Homo sapiens
Source: Harmonizome dataset GeneSigDB Published Gene Signatures
Set type: PubMedID
Association: gene-PubMedID associations by PubMedID of publication reporting gene signature
Measurement: association by data aggregation

Genes (1591):
A4GALT, AAMP, AARS1, AARS2, ABCA2, ABCF1, ABCG2, ABHD11, ABHD14A, ABHD2, ABL1, ABL2, ACAP3, ACBD6, ACIN1, ACP4, ACTG1, ACTL8, ACTR2, ACTR5, ACY1, ADAM15, ADAM33, ADAMTS1, ADAR,
ADCY6, ADD1, ADD3, ADGRB1, ADGRB3, ADGRG1, ADGRL1, ADH5, ADI1, ADM, ADM2, ADM5, ADNP, ADRM1, ADSS1, AFF3, AFP, AGAP2, AGMAT, AGPS, AGT, AGXT, AHCY, AIMP1, AIRE,
AKAP11, AKAP19, AKR7A2, AKT1, ALG2, ALG3, ALYREF, AMMECR1, AMPD2, AMPD3, ANAPC10, ANAPC5, ANAPC7, ANKHD1, ANKRD40, ANLN, ANOS1, ANP32A, ANPEP, ANXA2P1, ANXA2P3, ANXA5, AOC2, AP1B1, AP1G2,
AP1M1, AP2S1, AP3B1, AP3D1, AP4B1, AP5Z1, APEX1, APH1B, API5, APMAP, APOC4, APOL3, APOL5, APTX, AQP6, AQP8, ARHGAP39, ARHGAP4, ARHGDIA, ARHGDIB, ARHGEF1, ARHGEF11, ARHGEF2, ARK2C, ARL5A,
ARL8A, ARMCX1, ARPC1A, ARPC1B, ARPC5L, ARRDC4, ARVCF, ASB6, ASCC3, ASCL2, ASF1B, ASPSCR1, ATAD2, ATF6, ATF6B, ATF7IP, ATG14, ATG4C, ATIC, ATP11A, ATP13A1, ATP13A3, ATP5F1E, ATP5MC1, ATP5ME,
ATP5MF, ATP6V0A1, ATP6V1F, ATP6V1G1, ATP8B1, ATRAID, ATXN2L, ATXN7L1, AUP1, AXIN1, B3GALNT2, B4GALT2, B4GALT7, BACE1, BANF1, BARHL1, BBC3, BCAP31, BCL2L1, BCL2L11, BCL2L14, BCL7C, BDH2, BEAN1, BEST2,
BGN, BID, BLTP2, BMP4, BMS1, BORCS8-MEF2B, BPHL, BPI, BRAT1, BRD4, BRD7, BRI3, BRMS1, BTAF1, BTD, BTG1, BTNL9, BUD23, BZW1, C19orf48P, C1QL1, C4BPB, C8orf33, CA5A, CABYR,
CACNA1I, CACNB3, CACNG8, CACUL1, CALB2, CALR, CAMKV, CAMLG, CAND1, CANX, CAPN11, CAPZA1, CAPZB, CARD11, CARD14, CARHSP1, CARM1, CASK, CASP8, CASTOR3P, CATSPERB, CBLL1, CBLN4, CBX5, CC2D1B,
CCDC191, CCDC28A, CCDC34, CCDC86, CCDC9, CCNL2, CCNO, CCR5, CCR6, CCR7, CCT2, CCT5, CCT7, CCT8, CD160, CD1E, CD22, CD276, CD2BP2, CD36, CD44, CD46, CD63, CD81, CD82,
CD99, CDADC1, CDC123, CDC20, CDC25B, CDC37, CDC42BPB, CDC42EP1, CDC6, CDCA7, CDIP1, CDK1, CDK14, CDK17, CDKN2A, CDKN2B, CDV3, CELF2, CENPB, CENPBD1P, CENPI, CENPK, CEP20, CEP97, CFAP300,
CHCHD2, CHD4, CHD9, CHERP, CHID1, CHPF, CHPT1, CHRNG, CHST15, CHST8, CHTF18, CIZ1, CKAP5, CKS2, CLDN10, CLIC1, CLIC4, CLIP3, CLK2, CLN6, CLPB, CNBP, CNDP2, CNKSR2, CNN2,
CNNM3, CNOT11, CNOT7, CNPY2, CNTFR, CNTN4, CNTNAP1, COA8, COASY, COL18A1, COL4A1, COL5A1, COMMD1, COPS7A, COPS8, CORO7, COTL1, COX10, COX6A1, COX6B1, COX7A2, CPEB4, CPNE7, CPSF6, CPT1B,
CRCP, CREBBP, CREG1, CRK, CRLS1, CRYZL1, CSNK1E, CSNK2A1, CSNK2A2, CSTB, CSTF1, CTDSPL2, CTNNB1, CTSB, CTSE, CTTN, CTTNBP2, CUEDC2, CUL1, CXCL1, CXCL3, CXXC5, CYB561, CYBA, CYC1,
CYP1A2, CYP1B1, CYP2S1, CYP7A1, CYREN, DAAM1, DAB2, DAD1, DAP3, DAZAP1, DBF4B, DCAF7, DCK, DCLK1, DCTN1, DCXR, DDAH1, DDI2, DDOST, DDR1, DDX23, DDX39B, DDX49, DDX51, DEGS1,
DERL1, DFFA, DGCR2, DGCR8, DGUOK, DHX8, DHX9, DIAPH1, DIP2C, DLG3, DLGAP3, DLGAP4, DLK2, DLX5, DMTF1, DNAAF4, DNAAF9, DNAI2, DNAJA3, DNAJB6, DNAJC18, DNAJC21, DNAJC8, DNASE1, DNTTIP1,
DOCK9, DOLK, DPM1, DPP7, DPP9, DPYSL5, DRC4, DSCR4, DSG1, DUSP18, DYNLL1, EDC4, EEF1D, EEF1E1, EEF1G, EEF2, EEF2KMT, EEFSEC, EFHD2, EFTUD2, EGLN2, EID1, EIF2B5, EIF3D, EIF3E,
EIF3H, EIF4A1, EIF4A2, EIF4A3, EIF4B, EIF4E2, EIF4G2, EIF4H, EIF5A, ELAVL4, ELF3, ELK1, ELMOD3, ELOB, EMC10, EMC7, EMC8, EML1, EML4, EML5, ENG, ENGASE, ENO1, ENY2, EP400,
EPB41L3, EPHA2, EPHA8, EPM2AIP1, EPRS1, ERH, ESPL1, ESYT2, ETFB, ETFDH, ETNK1, ETS2, ETV4, EVC, EVI5L, EVPL, EXD2, EXD3, EXOSC4, EXOSC5, EXOSC6, EZH2, FABP1, FABP2, FABP7,
FAM120A, FAM151A, FAM89B, FAM8A1, FANCA, FAR1, FASN, FAT1, FBL, FBRS, FBXL8, FBXO17, FBXO32, FBXO46, FBXO8, FBXW5, FEM1A, FERMT1, FGFR4, FGGY, FHL1, FIBP, FKBP2, FKBP8, FKBP9P1,
FOSL1, FOXF1, FPGS, FRAS1, FRAT2, FTHL17, FUBP1, FXN, FXR2, FXYD5, FZD8, FZR1, G6PD, GAA, GALNT17, GALR3, GARIN4, GARS1, GART, GATA2, GCH1, GCSH, GDF11, GDI2, GET3,
GFRA1, GFUS, GGA1, GHRH, GIGYF1, GLB1L2, GLO1, GLYR1, GNB2, GNB4, GNG2, GNL3L, GNPDA1, GOLGA2P5, GOLGA7, GPAA1, GPATCH1, GPATCH2, GPC1, GPER1, GPKOW, GPR107, GPR157, GPR20, GPRC5C,
GPS1, GPX4, GRAMD1B, GRHPR, GRK1, GRK2, GRM6, GRM7, GRN, GSK3B, GSN-AS1, GSS, GSTCD, GSTP1, GTF2A1, GTF2H4, GTF2I, GTF2IRD1, GTF3A, GTPBP6, GUCA2A, GUCA2B, GUK1, H1-2, H1-3,
H1-4, H2AC14, H2AC15, H2AC17, H2AC19, H2AC6, H2AZ1, H2BC14, H3C11, H4C1, H4C3, H6PD, HABP4, HAGHL, HAP1, HBBP1, HCN2, HDAC1, HDAC10, HDAC11, HDAC3, HDGF, HDLBP, HELZ, HERC4,
HGS, HIC1, HIC2, HIPK1, HIPK2, HIVEP3, HLA-DOB, HLTF, HM13, HMGA1, HMGB1, HMGB2, HMGCR, HMGN1, HMOX2, HNRNPA1, HNRNPA2B1, HNRNPC, HNRNPD, HNRNPH2, HNRNPM, HNRNPR, HOMER1, HOMER3, HOOK2,
HOXB8, HOXB9, HOXD1, HP, HPCAL1, HPS4, HRAS, HSD17B1, HSD17B12, HSD17B2, HSD17B4, HSP90B1, HSPA5, HSPA8, HSPA9, HSPB1, HSPB6, HSPBP1, HSPE1, HTR1A, HYOU1, ICAM3, IDH3A, IDH3B, IDH3G,
IER3, IFITM1, IFT172, IGFBP2, IGHG1, IGHG2, IKBKB, IL10, IL17B, IL1A, IL1RAPL1, IL27RA, IL6ST, ILF2, ILF3, IMMT, IMP4, IMPDH1, IMPDH2, INF2, ING5, INPP5D, INSIG2, INTS1, INTS12,
INTS15, INTS6, INTS7, IPO4, IQCB1, IQCK, IQSEC2, IRAK1, ITGA6, ITGB5, ITPR3, ITSN2, IVL, JAK1, JPT2, JTB, JUND, KATNIP, KBTBD2, KCMF1, KCNA4, KCNH6, KCNIP4, KCNN4, KCTD13,
KCTD20, KDELR2, KDELR3, KHSRP, KIF3C, KLHDC2, KLHDC4, KLHDC7B, KLHL42, KLKB1, KLRK1, KMT2A, KNTC1, KPNA3, KPNB1, KRT12, KRT18, KRT84, L3MBTL2, LAMB1, LAMP1, LAPTM4B, LARGE1, LARP1, LAS1L,
LDB3, LDHA, LGALS7, LGMN, LIAS, LILRA1, LINC01547, LINC03040, LMNB1, LMNB2, LMO4, LNX1, LONP1, LOXL2, LPCAT2, LRATD2, LRFN1, LRFN4, LRPAP1, LRRC27, LRRC59, LRTOMT, LSM12, LSM2, LSR,
LUC7L, LY6E, LYAR, LYL1, LYPLA2, LYPLAL1, M6PR, MACROH2A1, MAF1, MAFG, MAFK, MAGEA5P, MAGEF1, MAGOH, MAMDC4, MAML2, MAP1S, MAPK10, MAPK13, MAPK6, MAPK8IP3, MARCHF9, MARS1, MATN4, MBD3,
MCCC2, MCF2L, MCFD2, MCM3, MCM4, MCM5, MCM7, MCTS1, MDH2, MDM4, MED12, MED12L, MED16, MED24, MEF2D, MEG3, MEGF8, MELK, MELTF, METTL3, MEX3B, MFAP2, MFGE8, MFSD11, MGAT5,
MGME1, MIB2, MICAL2, MIEN1, MIER2, MIF, MLEC, MLLT1, MLLT10, MLLT6, MMP14, MMUT, MORF4L2, MPG, MPPE1, MPV17, MPZL1, MRGBP, MRPL13, MRPL32, MRPL37, MRPL4, MRPL51, MRPL57, MRPL9,
MRPS23, MRPS5, MS4A12, MSI2, MTCH1, MTHFD1, MTHFD2, MTMR1, MTMR14, MTOR, MTRF1L, MVD, MXI1, MYADML, MYBL1, MYBPC2, MYC, MYL6, MYLK2, MYOD1, MZF1, NACC1, NAGK, NAPEPLD, NAPRT,
NBEAL2, NBPF4, NCAM1, NCAPD2, NCBP1, NCOA5, NCOA6, NDFIP2, NDUFA10, NDUFA7, NDUFAF1, NDUFAF3, NDUFAF4, NDUFB11, NDUFB4, NDUFS2, NDUFV1, NDUFV3, NECTIN4, NELFA, NELFB, NELFCD, NEU2, NFKBIL1, NFRKB,
NFYA, NGEF, NGFR, NHSL3, NIFK, NKD1, NKIRAS2, NMD3, NME2, NMI, NOC2L, NOMO1, NONO, NOP53, NOP58, NOTCH1, NPFF, NPM1, NPPB, NPTX1, NR1H3, NR1H4, NR2F6, NR3C1, NRP1,
NRXN2, NSD3, NSDHL, NSMCE1, NSUN5, NTN3, NTNG2, NUCB1, NUCLEOLIN, NUDCD2, NUDCD3, NUDT11, NUDT21, NUP107, NUP188, NUP210, NUSAP1, NUTF2, NVL, NXN, OAZ1, ODC1, OGT, OLA1, OLAH,
OR10H3, OR3A1, OR51A1P, OR5V1, OS9, OSTF1, OTOP2, PA2G4, PABPC3, PABPC4, PABPC5, PAFAH1B3, PAIP1, PALB2, PAPOLA, PAQR3, PAQR4, PARP4, PARVB, PAWR, PAX7, PBRM1, PCBP1, PCBP2, PCDH1,
PCDH20, PCDHB14, PCDHB5, PCM1, PCNA, PCYT1A, PDAP1, PDCD11, PDCD5, PDE4DIP, PDE6D, PDIA2, PDIA3, PDIA4, PDK4, PDXK, PDZD8, PEMT, PEPD, PERP, PES1, PEX1, PEX10, PEX2, PFDN6,
PFKL, PGAM5, PGD, PGF, PGLYRP4, PHB2, PHF2, PHF20, PHF6, PHKG2, PHLDB1, PHYKPL, PIAS3, PIBF1, PIGK, PIGO, PIGT, PILRB, PIP4P1, PITPNM1, PITX1, PKM, PKN1, PKN2, PKP3,
PLA2G6, PLAAT3, PLAC8, PLCB3, PLCB4, PLCXD1, PLCXD2, PLD1, PLEKHB2, PLEKHJ1, PLIN3, PLK1, PLOD1, PLOD2, PLOD3, PLPP2, PLXNA1, PMF1, PMM1, PNISR, PNMA2, PNN, PNPT1, POFUT1, POLA2,
POLD1, POLD2, POLDIP3, POLQ, POLR1C, POLR2F, POLR2I, POR, POU2F1, PPHLN1, PPIA, PPIB, PPIF, PPM1G, PPME1, PPP1R8, PPP2CB, PPP2R1A, PPP3CA, PPP4C, PPP4R2, PRB3, PRDM1, PRDX2, PRKAR1A,
PRKCSH, PRKDC, PRMT1, PROK2, PRP4K, PRPF19, PRPF3, PRPF6, PRR5, PRRC2B, PRRG2, PSAP, PSMA1, PSMA3, PSMA5, PSMA6, PSMA7, PSMB3, PSMB4, PSMB5, PSMB7, PSMB8, PSMC4, PSMD14, PSMD3,
PSMD4, PSMD8, PSME1, PSME2, PSME3, PSME3IP1, PTBP1, PTCD3, PTGES2, PTK2, PTMA, PTP4A3, PTPN11, PUS1, PVR, PXK, PYCARD, PYCR1, PYCR3, PYGO2, PYY2, QRSL1, QTRT1, RAB11FIP3, RAB22A,
RAB35, RAB37, RAB3C, RABEPK, RABGGTA, RAD17, RAD18, RAD23A, RAD51D, RAD54B, RALY, RAN, RANBP1, RANBP3, RANBP9, RAPGEF1, RARA, RB1, RBBP4, RBBP6, RBM10, RBM12, RBM14, RBM17, RBM18,
RBM3, RBM34, RBM39, RCC1, RCN1, RDH5, REPIN1, RERE, REXO4, RFC5, RFWD3, RGL1, RGS13, RIMS4, RIOX1, RMC1, RMI2, RMND5A, RMND5B, RNF114, RNF144A, RNF19A, RNF7, RNH1, RPA2,
RPL10, RPL10A, RPL11, RPL12, RPL13, RPL14, RPL17, RPL18, RPL18A, RPL19, RPL22, RPL24, RPL26, RPL27, RPL27A, RPL29, RPL31, RPL32, RPL35, RPL36, RPL37A, RPL38, RPL41, RPL7, RPL8,
RPL9, RPLP0P2, RPLP2, RPN1, RPP21, RPP38, RPRD1A, RPS11, RPS11P1, RPS13, RPS14, RPS17, RPS18, RPS19, RPS2, RPS23, RPS24, RPS25, RPS27, RPS28, RPS3, RPS5, RPS6, RPS8, RPS9,
RPUSD1, RPUSD4, RRBP1, RRH, RRM2, RTF2, RTKN, RTL6, RTN3, RTN4IP1, S100A11, S100A14, SACM1L, SAMD1, SAMD10, SAMD11, SAP18, SASH1, SAXO6, SBF1, SBNO1, SCAMP4, SCD, SCIMP, SCNN1B,
SCNN1D, SCRIB, SCTR, SDHAF3, SDHC, SEC13, SEC61A1, SEC61B, SEC61G, SEH1L, SELENOP, SEM1, SEMA3F, SEPHS1, SEPTIN1, SEPTIN2, SERPINA5, SERTAD4, SET, SETD1B, SF3A1, SF3A2, SF3A3, SF3B3, SF3B4,
SFPQ, SFXN5, SGPP1, SGTA, SH2D2A, SH3BP1, SH3GL1, SHB, SHC2, SHISA5, SHMT2, SIRT6, SKA3, SKAP2, SLC12A2, SLC12A8, SLC12A9, SLC16A3, SLC1A2, SLC22A17, SLC22A2, SLC25A10, SLC25A18, SLC25A36, SLC25A37,
SLC26A2, SLC26A3, SLC27A3, SLC27A5, SLC29A2, SLC2A11, SLC2A4, SLC30A1, SLC30A10, SLC30A5, SLC30A6, SLC35F6, SLC38A12, SLC41A3, SLC45A1, SLC48A1, SLC4A2, SLC4A4, SLC6A11, SLC7A1, SLC7A8, SLC9A3, SLCO4A1, SLCO4C1, SLIRP,
SMAD6, SMARCC1, SMC1A, SMPD4, SMYD5, SND1, SNIP1, SNRPB, SNRPC, SNRPD2, SNRPD3, SNRPE, SNRPG, SNTA1, SNTB1, SNX17, SOAT1, SOCS4, SORD, SOS1, SOX4, SPACA9, SPAG17, SPATA13, SPATA20,
SPIDR, SPINK13, SPMIP9, SPOCD1, SPRY1, SPRYD3, SPTAN1, SPTBN4, SRCAP, SRCIN1, SRGAP1, SRP54, SRP72, SRP9, SRPX, SS18L1, SSB, SSBP1, SSBP3, SSBP4, SSH1, SSR2, ST3GAL2, ST8SIA2, STAB2,
STAT1, STAT3, STAT5A, STAT6, STBD1, STIM2, STIP1, STK24, STK25, STOML2, STRA13, STRN3, STT3B, STX10, STX16, STX6, STXBP5, SUB1, SUSD1, SYAP1, SYK, SYNCRIP, SYNDIG1, SYNGR1, SYNGR2,
SYVN1, SZRD1, TAAR2, TACC2, TAF2, TAF6, TAF9, TAGLN2, TALDO1, TANGO2, TAOK3, TAPBP, TAPT1, TARBP1, TARDBP, TARS1, TBC1D17, TBC1D22A, TBC1D28, TBC1D5, TBCA, TBCC, TBKBP1, TBL1X, TBX3,
TCEA2, TCEAL1, TCF20, TCF3, TCOF1, TES, TEX264, TFAP2D, TFB1M, TFDP1, TFG, TGFBI, TGFBR3, TGIF1, THAP3, THEM6, THEMIS2, THOC3, THOP1, THRA, TIAL1, TIE1, TIMCC, TIMM10B, TIMP1,
TIMP2, TKT, TLE5, TM7SF3, TMBIM6, TMED5, TMED7, TMEM123, TMEM138, TMEM14B, TMEM165, TMEM222, TMEM230, TMEM248, TMEM259, TMEM39B, TMEM43, TMEM50B, TMEM63B, TMEM68, TMEM79, TMPRSS6, TMSB10, TMSB4Y, TMTC3,
TNFRSF10A, TNFRSF12A, TNPO1, TNPO2, TNS1, TNS2, TOB2, TOM1, TOM1L2, TOMM40, TOP2A, TOP2B, TP53INP2, TPI1, TPM3, TPPP, TPST2, TPT1, TPTE2, TRAP1, TRAPPC1, TRAPPC10, TRAPPC14, TRIM28, TRIM51,
TRIM68, TRIOBP, TRMT2B, TRMT61A, TRMU, TRNT1, TROAP, TRPC4, TRPC4AP, TRPM2, TRPS1, TRPV2, TRRAP, TSC1, TSC22D4, TSEN2, TSPAN32, TTC19, TTI2, TTYH3, TUBA1B, TUBG1, TUFM, TULP4, TUSC2,
TUT7, TXLNA, TXN, TYRO3, U2AF1, U2AF2, UAP1L1, UBA1, UBA3, UBA52, UBAP2, UBE2C, UBE2D3, UBE2H, UBE2N, UBE2S, UBE3B, UBE3C, UBFD1, UBL7, UBQLN1, UBQLN4, UBR4, UBR5, UBTF,
UCK1, UCKL1, UCP2, UGDH, UGP2, ULBP3, ULK1, ULK2, UNC5B, UNG, UPF2, UPP2, USF2, USH1C, USO1, USP10, USP5, USP7, VASN, VAT1L, VAV2, VEGFB, VILL, VKORC1, VKORC1L1,
VMP1, VPS13B, VPS13C, VPS26B, VPS35, VRK1, VTA1, WASF2, WBP11, WDR36, WDR45B, WNK3, WNT10B, WNT3, WRNIP1, XPO4, XRCC2, XRCC3, XRCC6, XRN2, YAP1, YEATS2, YKT6, YWHAE, YWHAH,
ZDBF2, ZDHHC12, ZDHHC6, ZFP42, ZFP57, ZMYND8, ZNF107, ZNF12, ZNF132, ZNF14, ZNF146, ZNF148, ZNF18, ZNF207, ZNF282, ZNF287, ZNF292, ZNF3, ZNF343, ZNF407, ZNF41, ZNF419, ZNF420, ZNF436, ZNF488,
ZNF511, ZNF556, ZNF585B, ZNF593, ZNF598, ZNF607, ZNF668, ZNF687, ZNF787, ZNG1B, ZNHIT1, ZNRD2, ZNRF3, ZP2, ZSCAN20, ZYX

Gene set: 17210682-SuppTable2
Study: PMID:17210682
Link: http://genesigdb.org/genesigdb/signaturedetail.jsp?signatureId=17210682-SuppTable2
